Organism: Mus musculus
Source: Alliance of Genome Resources curated wild-type expression (part 2 of 2)
Aspect: anatomical structure

Genes expressed here, continued:
- Nid2: (TS23, RNA in situ)
- Nisch: (TS23, RNA in situ)
- Nr1h2: (TS23, RNA in situ)
- Nr1i3: (TS23, RNA in situ)
- Nr2c2 (nuclear receptor subfamily 2, group C, member 2): (TS23, RNA in situ)
- Nr2f1: (TS23, RNA in situ)
- Nr2f1os: (TS21, RNA in situ)
- Nr2f2: (TS23, RNA in situ); (TS21, RNA in situ)
- Nr3c1: (TS24, immunohistochemistry) PMID:40247090; (TS26, immunohistochemistry) PMID:40247090; 1 more
- Nr4a1: (TS23, RNA in situ)
- Nr4a2: (TS23, RNA in situ)
- Nr4a3: (TS23, RNA in situ)
- Nr6a1: (TS23, RNA in situ)
- Nrbp1: (TS23, RNA in situ)
- Nrf1: (TS23, RNA in situ)
- Nsd1: (TS23, RNA in situ)
- Nsd3 (nuclear receptor binding SET domain protein 3): (TS23, RNA in situ)
- Nsmaf: (TS23, RNA in situ)
- Ntn3: (TS23, RNA in situ)
- Nts: (TS23, RNA in situ)
- Nxph1 (neurexophilin 1): (TS23, RNA in situ) PMID:19000842
- Nxph3: (TS23, RNA in situ)
- Obox5 (oocyte specific homeobox 5): (TS23, RNA in situ)
- Ogfrl1: (TS23, RNA in situ)
- Ogn: (TS22, RNA in situ) PMID:28535371
- Olfml3 (olfactomedin-like 3): (TS21, RNA in situ); (TS23, RNA in situ); 1 more
- Olig3: (TS23, RNA in situ)
- Onecut1: (TS23, RNA in situ)
- Onecut2: (TS23, RNA in situ)
- Onecut3: (TS23, RNA in situ)
- Osr1: (TS23, RNA in situ)
- Ovol2 (ovo like zinc finger 2): (TS23, RNA in situ)
- Paf1: (TS23, RNA in situ)
- Paics: (TS20, RNA in situ)
- Pbrm1: (TS23, RNA in situ)
- Pbx1: (TS23, RNA in situ)
- Pbx2: (TS23, RNA in situ)
- Pcgf1: (TS23, RNA in situ)
- Pcgf2: (TS23, RNA in situ)
- Pcgf3: (TS23, RNA in situ)
- Pcnt: (TS20, RNA in situ)
- Pde8a: (TS23, RNA in situ)
- Pdgfra: (TS23, RNA in situ); (TS24, immunohistochemistry) PMID:36693318; 1 more
- Pdlim4: (TS23, RNA in situ)
- Peg3: (TS23, RNA in situ)
- Pelo: (TS23, RNA in situ)
- Penk (preproenkephalin): (TS22, RNA in situ) PMID:28535371
- Per1 (period circadian clock 1): (TS23, RNA in situ)
- Pex5: (TS23, RNA in situ)
- Pglyrp1: (TS23, RNA in situ)
- Pgr: (TS23, RNA in situ)
- Pgrmc1: (TS23, RNA in situ)
- Phc1: (TS20, RNA in situ); (TS23, RNA in situ)
- Phf1: (TS23, RNA in situ)
- Phf10: (TS23, RNA in situ)
- Phf14: (TS23, RNA in situ)
- Phf2: (TS23, RNA in situ)
- Phf21a: (TS23, RNA in situ)
- Phf23: (TS23, RNA in situ)
- Phf3: (TS23, RNA in situ)
- Phip: (TS23, RNA in situ)
- Phtf1: (TS23, RNA in situ)
- Pias1: (TS23, RNA in situ)
- Pias3: (TS23, RNA in situ)
- Pias4: (TS23, RNA in situ)
- Pid1: (TS21, RNA in situ); (TS23, RNA in situ)
- Pik3r3: (TS23, RNA in situ)
- Pja1: (TS20, RNA in situ)
- Pkhd1l1: (TS23, RNA in situ)
- Pknox1 (Pbx/knotted 1 homeobox): (TS23, RNA in situ)
- Plac9: (TS22, RNA in situ) PMID:28535371
- Plag1: (TS23, RNA in situ)
- Plagl1: (TS23, RNA in situ); (TS22, RNA in situ) PMID:28535371
- Plcb1: (TS23, RNA in situ)
- Pmp22: (TS22, RNA in situ) PMID:28535371
- Pnrc2: (TS23, RNA in situ)
- Podxl2: (TS27, immunohistochemistry) PMID:27542690
- Pogz: (TS23, RNA in situ)
- Poldip2 (polymerase (DNA-directed), delta interacting protein 2): (TS20, RNA in situ)
- Polr1h: (TS23, RNA in situ)
- Polr2i: (TS23, RNA in situ)
- Polr2m: (TS23, RNA in situ)
- Porcn: (TS23, RNA in situ)
- Postn: (TS22, RNA in situ) PMID:28535371
- Pou3f2 (POU domain, class 3, transcription factor 2): (TS23, RNA in situ)
- Ppard: (TS23, RNA in situ)
- Ppbp: (TS23, RNA in situ)
- Ppp3ca: (TS23, RNA in situ)
- Prdm15: (TS23, RNA in situ)
- Prdm5: (TS23, RNA in situ)
- Prickle2: (TS21, RNA in situ); (TS23, RNA in situ)
- Prkar2a: (TS23, RNA in situ)
- Prkce: (TS23, RNA in situ)
- Prrx1 (paired related homeobox 1): (TS23, RNA in situ)
- Prrx2: (TS23, RNA in situ)
- Psd2 (pleckstrin and Sec7 domain containing 2): (TS21, RNA in situ)
- Psmd14: (TS23, RNA in situ)
- Psme3: (TS21, RNA in situ)
- Ptch1: (TS28, RNA in situ); (TS27, RNA in situ); 1 more
- Ptgr1: (TS23, RNA in situ)
- Ptprc: (TS28, immunohistochemistry) PMID:21181199
- Ptprd: (TS23, RNA in situ)
- Pygo1: (TS23, RNA in situ)
- Qrich1: (TS23, RNA in situ)
- Rab1a: (TS23, RNA in situ)
- Rabgef1: (TS23, RNA in situ)
- Rabl3: (TS23, RNA in situ)
- Rad18: (TS23, RNA in situ)
- Rag1: (TS23, RNA in situ)
- Rai1: (TS23, RNA in situ)
- Rai14: (TS23, RNA in situ)
- Rapgef1: (TS23, RNA in situ)
- Rara: (TS23, RNA in situ)
- Rarb: (TS20, RNA in situ) PMID:11138002; (TS23, RNA in situ)
- Rarg: (TS23, RNA in situ)
- Rarres2: (TS23, RNA in situ)
- Rassf2: (TS23, RNA in situ)
- Rassf8 (Ras association (RalGDS/AF-6) domain family (N-terminal) member 8): (TS23, RNA in situ)
- Rassf9: (TS26, RNA in situ)
- Rbbp5: (TS23, RNA in situ)
- Rbm4: (TS23, RNA in situ)
- Rbms2: (TS20, RNA in situ)
- Rbpjl: (TS23, RNA in situ)
- Rbpms: (TS23, RNA in situ)
- Rcbtb1: (TS23, RNA in situ)
- Rcor3: (TS23, RNA in situ)
- Reck: (TS21, RNA in situ)
- Rela: (TS23, RNA in situ)
- Reln: (TS23, RNA in situ)
- Rem1 (rad and gem related GTP binding protein 1): (TS23, RNA in situ)
- Repin1: (TS23, RNA in situ)
- Rest: (TS23, RNA in situ)
- Rfng: (TS23, RNA in situ)
- Rfx1: (TS23, RNA in situ)
- Rfx5 (regulatory factor X, 5 (influences HLA class II expression)): (TS23, RNA in situ)
- Rgs5: (TS22, RNA in situ) PMID:28535371
- Rhoa: (TS20, RNA in situ)
- Rhobtb3: (TS23, RNA in situ)
- Rhox9: (TS23, RNA in situ)
- Ring1: (TS23, RNA in situ)
- Rlf: (TS23, RNA in situ)
- Rlim (ring finger protein, LIM domain interacting): (TS23, RNA in situ)
- Rnase4 (ribonuclease, RNase A family 4): (TS22, RNA in situ) PMID:28535371
- Rnf10: (TS23, RNA in situ)
- Rnf11: (TS23, RNA in situ)
- Rnf111: (TS23, RNA in situ)
- Rnf115: (TS23, RNA in situ)
- Rnf138 (ring finger protein 138): (TS23, RNA in situ)
- Rnf14: (TS23, RNA in situ)
- Rnf146: (TS23, RNA in situ)
- Rnf149: (TS23, RNA in situ)
- Rnf180: (TS23, RNA in situ)
- Rnf185: (TS23, RNA in situ)
- Rnf19a: (TS23, RNA in situ)
- Rnf2: (TS23, RNA in situ)
- Rnf20: (TS23, RNA in situ)
- Rnf24: (TS23, RNA in situ)
- Rnf26: (TS23, RNA in situ)
- Rnf32: (TS23, RNA in situ)
- Rnf34: (TS23, RNA in situ)
- Rnf4: (TS23, RNA in situ)
- Rnf40 (ring finger protein 40): (TS23, RNA in situ)
- Rnf41: (TS23, RNA in situ)
- Rnf44: (TS23, RNA in situ)
- Rnf5: (TS23, RNA in situ)
- Rnf6: (TS23, RNA in situ)
- Rnf7: (TS23, RNA in situ)
- Robo1: (TS23, RNA in situ)
- Rock2: (TS23, RNA in situ)
- Rpsa: (TS23, RNA in situ)
- Rreb1: (TS23, RNA in situ)
- Rtn4: (TS23, RNA in situ)
- Runx1: (TS23, RNA in situ)
- Runx1t1: (TS23, RNA in situ)
- Runx2: (TS23, RNA in situ)
- Runx3: (TS23, RNA in situ)
- Rxra: (TS23, RNA in situ)
- Rybp: (TS23, RNA in situ)
- S100a10: (TS22, RNA in situ) PMID:28535371
- S1pr2: (TS23, RNA in situ)
- S1pr3 (sphingosine-1-phosphate receptor 3): (TS21, RNA in situ); (TS23, RNA in situ)
- Sall1: (TS23, RNA in situ)
- Sart1: (TS23, RNA in situ)
- Schip1 (schwannomin interacting protein 1): (TS23, RNA in situ) PMID:18346943
- Scpep1: (TS28, immunohistochemistry) PMID:16461364
- Scx: (TS23, RNA in situ)
- Sdcbp: (TS23, RNA in situ)
- Sel1l: (TS23, RNA in situ)
- Selenop: (TS21, RNA in situ)
- Sema3a: (TS26, RNA in situ)
- Sema3b: (TS23, RNA in situ)
- Sema4c: (TS23, RNA in situ)
- Sema5a: (TS21, RNA in situ); (TS23, RNA in situ)
- Serping1: (TS21, RNA in situ); (TS22, RNA in situ) PMID:28535371
- Sertad2: (TS23, RNA in situ)
- Sf1 (splicing factor 1): (TS23, RNA in situ)
- Sfrp1: (TS23, RNA in situ); (TS22, RNA in situ) PMID:28535371
- Sharpin: (TS23, RNA in situ)
- Sigmar1: (TS23, RNA in situ)
- Sin3b: (TS23, RNA in situ)
- Six2: (TS23, RNA in situ)
- Six4: (TS23, RNA in situ)
- Six5: (TS23, RNA in situ)
- Slc1a1: (TS26, RNA in situ)
- Smad2: (TS23, RNA in situ)
- Smad4: (TS23, RNA in situ)
- Smad5: (TS23, RNA in situ)
- Smad7: (TS23, RNA in situ); (TS20, RNA in situ)
- Smarca1: (TS23, RNA in situ)
- Smarcal1 (SNF2 related chromatin remodeling ATPase like 1): (TS23, RNA in situ)
- Smarcc2: (TS23, RNA in situ)
- Smarcd1 (SWI/SNF related BAF chromatin remodeling complex subunit D1): (TS23, RNA in situ)
- Smarcd3: (TS23, RNA in situ)
- Smo: (TS23, RNA in situ)
- Smoc2: (TS21, RNA in situ) PMID:21491542; (TS21, RNA in situ)
- Smurf1: (TS23, RNA in situ)
- Smurf2: (TS23, RNA in situ)
- Snai1: (TS23, RNA in situ)
- Snai2: (TS23, RNA in situ)
- Snapc2: (TS23, RNA in situ)
- Snapc5: (TS23, RNA in situ)
- Sncaip: (TS23, RNA in situ)
- Snf8: (TS23, RNA in situ)
- Snip1: (TS23, RNA in situ)
- Snw1: (TS23, RNA in situ)
- Sox12: (TS23, RNA in situ)
- Sox13: (TS23, RNA in situ)
- Sox15: (TS23, RNA in situ)
- Sox18: (TS23, RNA in situ)
- Sox30 (SRY (sex determining region Y)-box 30): (TS23, RNA in situ)
- Sox6: (TS23, RNA in situ)
- Sox7: (TS23, RNA in situ)
- Sp1: (TS23, RNA in situ)
- Sp2: (TS23, RNA in situ)
- Sp3: (TS23, RNA in situ)
- Sp6: (TS23, RNA in situ)
- Sparc: (TS21, RNA in situ); (TS20, RNA in situ); 1 more
- Sphk2: (TS23, RNA in situ)
- Spi1 (Spi-1 proto-oncogene): (TS23, RNA in situ)
- Sppl2a: (TS23, RNA in situ)
- Spred1: (TS23, RNA in situ)
- Spryd4: (TS23, RNA in situ)
- Sqstm1: (TS23, RNA in situ)
- Sra1: (TS23, RNA in situ)
- Srebf1: (TS23, RNA in situ)
- Srebf2 (sterol regulatory element binding factor 2): (TS23, RNA in situ)
- Srf: (TS23, RNA in situ)
- Srpra (signal recognition particle receptor alpha): (TS23, RNA in situ)
- Ssr1: (TS23, RNA in situ)
- Ssr3: (TS23, RNA in situ)
- Ssrp1: (TS23, RNA in situ)
- Sst: (TS23, RNA in situ)
- Stab1: (TS23, RNA in situ)
- Stab2: (TS23, RNA in situ)
- Stard4: (TS23, RNA in situ)
- Stat2: (TS23, RNA in situ)
- Stat3: (TS23, RNA in situ)
- Stat4: (TS23, RNA in situ)
- Stat5b: (TS23, RNA in situ)
- Stbd1: (TS23, RNA in situ)
- Stc1: (TS21, RNA in situ)
- Stmn2: (TS23, RNA in situ)
- Strap: (TS23, RNA in situ)
- Supt4a: (TS23, RNA in situ)
- Supt5 (suppressor of Ty 5, DSIF elongation factor subunit): (TS23, RNA in situ)
- Supt6: (TS23, RNA in situ)
- Syngr1: (TS23, RNA in situ)
- Synj2bp: (TS23, RNA in situ)
- Tab1: (TS23, RNA in situ)
- Tacc2: (TS23, RNA in situ)
- Taf1 (TATA-box binding protein associated factor 1): (TS23, RNA in situ)
- Taf11: (TS23, RNA in situ)
- Taf15: (TS23, RNA in situ)
- Taf4b: (TS23, RNA in situ)
- Taf5l: (TS23, RNA in situ)
- Taf7: (TS23, RNA in situ)
- Taf9: (TS23, RNA in situ)
- Tbc1d14: (TS26, RNA in situ)
- Tbc1d2b: (TS23, RNA in situ)
- Tbl1x: (TS23, RNA in situ)
- Tbp: (TS23, RNA in situ)
- Tbx1 (T-box 1): (TS23, RNA in situ)
- Tbx10: (TS23, RNA in situ)
- Tbx15: (TS23, RNA in situ)
- Tbx19: (TS23, RNA in situ)
- Tbx2: (TS23, RNA in situ)
- Tbx21: (TS23, RNA in situ)
- Tbx5: (TS23, RNA in situ)
- Tbx6: (TS23, RNA in situ)
- Tcea2: (TS23, RNA in situ)
- Tceal8: (TS23, RNA in situ)
- Tcf12: (TS23, RNA in situ)
- Tcf20 (transcription factor 20): (TS23, RNA in situ)
- Tcf21 (transcription factor 21): (TS23, RNA in situ)
- Tcf25: (TS23, RNA in situ)
- Tcf3 (transcription factor 3): (TS23, RNA in situ)
- Tcf4: (TS23, RNA in situ)
- Tcf7l2: (TS23, RNA in situ)
- Tcn2: (TS21, RNA in situ)
- Tead4: (TS23, RNA in situ)
- Tef: (TS23, RNA in situ)
- Tek: (TS23, RNA in situ)
- Tes: (TS23, RNA in situ)
- Tfam: (TS23, RNA in situ)
- Tfap2d: (TS23, RNA in situ)
- Tfap4: (TS23, RNA in situ)
- Tfcp2: (TS23, RNA in situ)
- Tfe3: (TS23, RNA in situ)
- Tgfb1: (TS22, RNA in situ) PMID:7485998
- Tgfb1i1: (TS21, RNA in situ); (TS23, RNA in situ)
- Tgfb2: (TS23, RNA in situ); (TS20, RNA in situ)
- Tgfbi: (TS21, RNA in situ); (TS20, RNA in situ)
- Tgfbr1: (TS23, RNA in situ)
- Tgif2: (TS23, RNA in situ)
- Tgif2lx1: (TS23, RNA in situ)
- Tgm5: (TS23, RNA in situ)
- Thap4 (THAP domain containing 4): (TS23, RNA in situ)
- Thap7: (TS23, RNA in situ)
- Thra: (TS23, RNA in situ)
- Thrap3: (TS23, RNA in situ)
- Tiam1: (TS23, RNA in situ)
- Ticam1 (TIR domain containing adaptor molecule 1): (TS23, RNA in situ)
- Tigd5: (TS23, RNA in situ)
- Timm10: (TS23, RNA in situ)
- Timm8a1: (TS23, RNA in situ)
- Timm9: (TS23, RNA in situ)
- Timp3: (TS22, RNA in situ) PMID:28535371
- Tle1 (transducin-like enhancer of split 1): (TS23, RNA in situ)
- Tle3: (TS23, RNA in situ)
- Tlx1: (TS23, RNA in situ)
- Tmem11: (TS23, RNA in situ)
- Tmem37: (TS23, RNA in situ)
- Tmem45a: (TS21, RNA in situ)
- Tmem68: (TS23, RNA in situ)
- Tmpo: (TS23, RNA in situ)
- Tnfaip3: (TS23, RNA in situ)
- Tnfsf11: (TS23, RNA in situ)
- Tns2: (TS23, RNA in situ)
- Tollip: (TS23, RNA in situ)
- Tomm6: (TS23, RNA in situ)
- Top2b: (TS21, RNA in situ)
- Tpm2: (TS23, RNA in situ)
- Traf2: (TS23, RNA in situ)
- Traf4: (TS23, RNA in situ)
- Traf7: (TS23, RNA in situ)
- Traip: (TS23, RNA in situ)
- Trak2: (TS23, RNA in situ)
- Trerf1: (TS23, RNA in situ)
- Trim12c: (TS23, RNA in situ)
- Trim13: (TS23, RNA in situ)
- Trim16: (TS23, RNA in situ)
- Trim24 (tripartite motif-containing 24): (TS23, RNA in situ)
- Trim26: (TS23, RNA in situ)
- Trim27: (TS23, RNA in situ)
- Trim3: (TS23, RNA in situ)
- Trim30a: (TS23, RNA in situ)
- Trim32: (TS23, RNA in situ)
- Trim33: (TS23, RNA in situ)
- Trim35 (tripartite motif-containing 35): (TS23, RNA in situ)
- Trim37: (TS23, RNA in situ)
- Trim39 (tripartite motif-containing 39): (TS23, RNA in situ)
- Trim44: (TS23, RNA in situ)
- Trim47: (TS23, RNA in situ)
- Trim8: (TS23, RNA in situ)
- Trip12: (TS23, RNA in situ)
- Trip13: (TS23, RNA in situ)
- Trip4: (TS23, RNA in situ)
- Trp53rkb: (TS23, RNA in situ)
- Trpm5: (TS23, RNA in situ)
- Tsc22d1: (TS23, RNA in situ)
- Tsc22d3: (TS23, RNA in situ)
- Tsc22d4: (TS23, RNA in situ)
- Tshz1: (TS23, RNA in situ)
- Tshz3: (TS23, RNA in situ); (TS21, RNA in situ)
- Tst: (TS23, RNA in situ)
- Ttf1: (TS23, RNA in situ)
- Twist1 (twist basic helix-loop-helix transcription factor 1): (TS23, RNA in situ)
- Twist2: (TS23, RNA in situ)
- Ubox5 (U box domain containing 5): (TS23, RNA in situ)
- Ubr7: (TS23, RNA in situ)
- Ubtf: (TS23, RNA in situ)
- Uhrf2: (TS23, RNA in situ)
- Usf1: (TS23, RNA in situ)
- Uty: (TS23, RNA in situ)
- Vangl2: (TS23, RNA in situ)
- Vbp1: (TS28, RNA in situ) PMID:9931330
- Vcan: (TS23, RNA in situ)
- Vegfa: (TS24, immunohistochemistry) PMID:41015105
- Vegfc: (TS24, knock-in reporter) PMID:31808745
- Vim: (TS28, immunohistochemistry) PMID:21181199
- Vps26b: (TS23, RNA in situ)
- Vps72: (TS23, RNA in situ)
- Wasl: (TS23, RNA in situ)
- Wbp4: (TS23, RNA in situ)
- Wdfy2: (TS23, RNA in situ)
- Wnt11: (TS23, RNA in situ) PMID:28705898; (TS27, RNA in situ)
- Wnt16 (WNT family member 16): (TS23, RNA in situ)
- Wnt4: (TS25, RNA in situ); (TS28, RNA in situ) PMID:21963425
- Wt1: (TS27, immunohistochemistry) PMID:29449453; (TS27, RNA in situ) PMID:29449449; 2 more
- Wwtr1: (TS23, RNA in situ)
- Xiap: (TS23, RNA in situ)
- Zbtb1: (TS23, RNA in situ)
- Zbtb11: (TS23, RNA in situ)
- Zbtb17 (zinc finger and BTB domain containing 17): (TS23, RNA in situ)
- Zbtb18 (zinc finger and BTB domain containing 18): (TS23, RNA in situ)
- Zbtb20: (TS23, RNA in situ)
- Zbtb21: (TS23, RNA in situ)
- Zbtb22: (TS23, RNA in situ)
- Zbtb24: (TS23, RNA in situ)
- Zbtb25: (TS23, RNA in situ)
- Zbtb37: (TS23, RNA in situ)
- Zbtb38: (TS23, RNA in situ)
- Zbtb4: (TS23, RNA in situ)
- Zbtb40: (TS23, RNA in situ)
- Zbtb44: (TS23, RNA in situ)
- Zbtb7a: (TS23, RNA in situ)
- Zc3h3: (TS23, RNA in situ)
- Zc3h6: (TS23, RNA in situ)
- Zcchc14: (TS23, RNA in situ)
- Zdhhc16: (TS23, RNA in situ)
- Zeb1: (TS23, RNA in situ)
- Zeb2: (TS23, RNA in situ); (TS21, RNA in situ)
- Zfand5: (TS23, RNA in situ)
- Zfhx2: (TS23, RNA in situ)
- Zfp1: (TS23, RNA in situ)
- Zfp105: (TS23, RNA in situ)
- Zfp106: (TS23, RNA in situ)
- Zfp11: (TS23, RNA in situ)
- Zfp119a (zinc finger protein 119a): (TS23, RNA in situ)
- Zfp12: (TS23, RNA in situ)
- Zfp142: (TS23, RNA in situ)
- Zfp143 (zinc finger protein 143): (TS23, RNA in situ)
- Zfp146 (zinc finger protein 146): (TS23, RNA in situ)
- Zfp169: (TS23, RNA in situ)
- Zfp180: (TS23, RNA in situ)
- Zfp207: (TS23, RNA in situ)
- Zfp212: (TS23, RNA in situ)
- Zfp213: (TS23, RNA in situ)
- Zfp24: (TS23, RNA in situ)
- Zfp260: (TS23, RNA in situ)
- Zfp263: (TS23, RNA in situ)
- Zfp27: (TS23, RNA in situ)
- Zfp275: (TS23, RNA in situ)
- Zfp277: (TS23, RNA in situ)
- Zfp281: (TS23, RNA in situ)
- Zfp282: (TS23, RNA in situ)
- Zfp292: (TS23, RNA in situ)
- Zfp3: (TS23, RNA in situ)
- Zfp318 (zinc finger protein 318): (TS23, RNA in situ)
- Zfp319: (TS23, RNA in situ)
- Zfp322a: (TS23, RNA in situ)
- Zfp324: (TS23, RNA in situ)
- Zfp326: (TS23, RNA in situ)
- Zfp329: (TS23, RNA in situ)
- Zfp334: (TS23, RNA in situ)
- Zfp346: (TS23, RNA in situ)
- Zfp354b: (TS23, RNA in situ)
- Zfp358: (TS23, RNA in situ)
- Zfp369: (TS23, RNA in situ)
- Zfp36l1: (TS23, RNA in situ)
- Zfp382: (TS23, RNA in situ)
- Zfp384 (zinc finger protein 384): (TS23, RNA in situ)
- Zfp385a (zinc finger protein 385A): (TS23, RNA in situ)
- Zfp397: (TS23, RNA in situ)
- Zfp398: (TS23, RNA in situ)
- Zfp41: (TS23, RNA in situ)
- Zfp410: (TS23, RNA in situ)
- Zfp422 (zinc finger protein 422): (TS23, RNA in situ)
- Zfp426: (TS23, RNA in situ)
- Zfp445: (TS23, RNA in situ)
- Zfp446: (TS23, RNA in situ)
- Zfp449: (TS23, RNA in situ)
- Zfp46: (TS23, RNA in situ)
- Zfp467: (TS23, RNA in situ)
- Zfp472: (TS23, RNA in situ)
- Zfp51: (TS23, RNA in situ)
- Zfp513: (TS23, RNA in situ)
- Zfp516 (zinc finger protein 516): (TS23, RNA in situ)
- Zfp521: (TS23, RNA in situ)
- Zfp523: (TS23, RNA in situ)
- Zfp524: (TS23, RNA in situ)
- Zfp526 (zinc finger protein 526): (TS23, RNA in situ)
- Zfp532: (TS23, RNA in situ)
- Zfp566: (TS23, RNA in situ)
- Zfp57: (TS23, RNA in situ)
- Zfp574 (zinc finger protein 574): (TS23, RNA in situ)
- Zfp592: (TS23, RNA in situ)
- Zfp60: (TS23, RNA in situ)
- Zfp606: (TS23, RNA in situ)
- Zfp612 (zinc finger protein 612): (TS23, RNA in situ)
- Zfp62: (TS23, RNA in situ)
- Zfp623: (TS23, RNA in situ)
- Zfp626: (TS23, RNA in situ)
- Zfp628: (TS23, RNA in situ)
- Zfp629: (TS23, RNA in situ)
- Zfp639: (TS23, RNA in situ)
- Zfp646 (zinc finger protein 646): (TS23, RNA in situ)
- Zfp653: (TS23, RNA in situ)
- Zfp661: (TS23, RNA in situ)
- Zfp668: (TS23, RNA in situ)
- Zfp672 (zinc finger protein 672): (TS23, RNA in situ)
- Zfp687: (TS23, RNA in situ)
- Zfp688: (TS23, RNA in situ)
- Zfp692: (TS23, RNA in situ)
- Zfp703: (TS23, RNA in situ)
- Zfp740 (zinc finger protein 740): (TS23, RNA in situ)
- Zfp760: (TS23, RNA in situ)
- Zfp764: (TS23, RNA in situ)
- Zfp768: (TS23, RNA in situ)
- Zfp777: (TS23, RNA in situ)
- Zfp780b (zinc finger protein 780B): (TS23, RNA in situ)
- Zfp787: (TS23, RNA in situ)
- Zfp825: (TS23, RNA in situ)
- Zfp9: (TS23, RNA in situ)
- Zfp90: (TS23, RNA in situ)
- Zfp92: (TS23, RNA in situ)
- Zfp937 (zinc finger protein 937): (TS23, RNA in situ)
- Zfp94: (TS23, RNA in situ)
- Zfp991: (TS23, RNA in situ)
- Zfpl1: (TS23, RNA in situ)
- Zfpm2: (TS23, RNA in situ)
- Zfr: (TS23, RNA in situ)
- Zfx: (TS23, RNA in situ)
- Zfy1: (TS23, RNA in situ)
- Zfyve16: (TS23, RNA in situ)
- Zfyve27 (zinc finger, FYVE domain containing 27): (TS23, RNA in situ)
- Zfyve9: (TS23, RNA in situ)
- Zhx1: (TS23, RNA in situ)
- Zic1 (zinc finger protein of the cerebellum 1): (TS23, RNA in situ)
- Zic4: (TS23, RNA in situ)
- Zik1: (TS23, RNA in situ)
- Zim1: (TS23, RNA in situ)
- Zkscan16: (TS23, RNA in situ)
- Zkscan3: (TS23, RNA in situ)
- Zkscan6: (TS23, RNA in situ)
- Zkscan8: (TS23, RNA in situ)
- Zmat2: (TS23, RNA in situ)
- Zmat5: (TS23, RNA in situ)
- Zmiz2 (zinc finger, MIZ-type containing 2): (TS23, RNA in situ)
- Zmym3: (TS23, RNA in situ)
- Zmym5: (TS23, RNA in situ)
- Zmynd19 (zinc finger, MYND domain containing 19): (TS23, RNA in situ)
- Zmynd8: (TS23, RNA in situ)
- Znrf1: (TS23, RNA in situ)
- Zpr1: (TS23, RNA in situ)
- Zranb1 (zinc finger, RAN-binding domain containing 1): (TS23, RNA in situ)
- Zranb2: (TS23, RNA in situ)
- Zscan20: (TS23, RNA in situ)
- Zyx: (TS23, RNA in situ)

Further genes annotated to more specific terms (174):
Kcnd2, Mtap, Vasn, Col15a1, Gopc, Dkk3, Col4a1, Pde3a, Syisl, Kcnj16, Lamc3, Igf1, Pla2g4a, Pgam1, Gja1, Arl2bp, Sfi1, Akr1b7, Serpinf1, Kremen1, Ctnna1, Afap1l2, Slco2a1, Ptpro, Bmp4,
Nkd1, Ccn4, Sh3bgrl, Acat2, Cdh4, Axin2, Fzd2, Ccdc86, Fgfr2, Tcf7, Sgcg, Adamts5, Anp32b, Dkk2, Crym, Actc1, Gas6, Des, Ptger2, Gna14, Col6a3, Amph, Exosc7, Fzd7, Prokr1,
Tbc1d8, Mtmr7, Nr2c1, Cdkn1c, Nfat5, Fgfr1, Ppm1l, Sdk2, Iqgap1, Has2, Tmem100, Pcna, Ptn, Cxxc4, Fyn, Nampt, Mgp, Plat, Wscd1, Cspg4, Ifit1, Myct1, Itgb5, Smad9, Mtch2,
Sdhd, Eya4, Grik2, Dusp6, Sned1, Gm3134, Dcx, Slc12a2, Acta2, Pgf, Aldh7a1, Fzd1, Myc, Dlst, Gucy1a1, Npr3, Eya1, 9230104K21Rik, Col4a3, Hmgb1, Arfgap2, Has3, Ren1, Rspo1, Foxa1,
Nr1h4, Casp4, Phf19, Zfp536, Pdgfrb, Gpx3, Fblim1, Tcf7l1, Dach2, CJ186046Rik, Smad1, Extl3, Npy2r, Tmod3, Dnmt1, Dkk4, Gas1, Sgk1, Niban1, Pole3, Cpt1c, Ptger4, Tjp1, Svopl, Ctnnb1,
Pygo2, Fhl1, Nuak1, Agtr1a, Mafb, Wnk1, Ptgs2, Ctxn3, Loxl2, Nebl, Kmt2e, Slit2, Pip4k2a, Wnt5a, Ddx21, Foxp2, Lef1, Aadat, Dspp, Pdha1, Sdk1, Itga4, Angpt2, Gsn, Plekha5,
Kpna2, Gart, Sfrp4, Fyttd1, Smad3, App, Ptp4a3, Sfrp2, Hopx, Itgav, Rnpc3, Sema3c, Ccnd1, Gm2a, Ccn5, Clmn, Lmo7, Cyp7b1, Lrp2, Susd2, Igfbp5, Arhgef25, Fgf1, Fzd10

Structure: renal interstitium
Identifier: EMAPA:28518
Parent terms: part of metanephros
Child terms with annotated genes: nephrogenic interstitium (152); renal medullary interstitium (136); associated interstitium of capillary loop renal corpuscle (9); presumptive mesangium of capillary loop renal corpuscle (29); perihilar interstitium (92); renal cortical interstitium (219); outer medullary interstitium (68); inner medullary interstitium (65); rest of renal interstitium (2); mesangium (43)
